# PD180925

Organism: Homo sapiens
Source: Probes & Drugs

Targets (5):
- CA1 (carbonic anhydrase 1): biochemical pActivity 7.02
- MTCA1: biochemical pActivity 5.14
- CA2 (carbonic anhydrase 2): biochemical pActivity 6.97
- CA12 (carbonic anhydrase 12): biochemical pActivity 8.14; cellular pActivity 8.14
- CA9 (carbonic anhydrase 9): biochemical pActivity 8.22; cellular pActivity 8.22
